# Skin-macrophage

Organism: Homo sapiens
Source: Enrichr library Tabula Sapiens
Set type: marker genes of a cell type
Resource: https://tabula-sapiens-portal.ds.czbiohub.org/

Genes (99):
AKAP12 ANXA1 ANXA5 AREG B2M BASP1 BTG1 CCL17 CCL20 CCL3 CCL4 CD44 CD63 CD74 CEBPB COXFA4L3 CST3 CSTB CTSB CTSL CXCL1 CXCL2 CXCL3 CXCL5 CXCL8
EEF1A1 EREG FCER1G FTH1 FTL G0S2 GAPDH H3-3A HLA-B HLA-DPA1 HLA-DRA HLA-DRB1 HSPA1A IER3 IL1B IL1R2 LGALS1 MT-ATP6 MT-CO1 MT-CO2 MT-CO3 MT-CYB MT-ND1 MT-ND2 MT-ND3
MT-ND4 MT1E MT1G MT1X MT2A MYL6 NAMPT NFKBIA OAZ1 PFN1 PNRC1 RNASE1 RPL12 RPL19 RPL28 RPL32 RPL34 RPL37 RPL37A RPL39 RPL41 RPLP1 RPLP2 RPS10 RPS14
RPS16 RPS18 RPS19 RPS21 RPS24 RPS27 RPS27A RPS28 RPS29 RPS9 S100A10 S100A11 S100A6 SERF2 SERPINB2 SH3BGRL3 SOD2 SRGN THBS1 TIMP1 TMSB10 TMSB4X TPT1 VIM
